Gene list: bipolarity
Species: Homo sapiens
Database: Harmonizome dataset GeneRIF Biological Term Annotations
Set type: biological term
Association: gene-biological term associations from literature-supported statements describing functions of genes
Measurement: association by literature curation

Genes (7):
CKAP5 KIF11 KIF2C LRRCC1 NDC80 NUP62 TROAP
